Organism: Canis lupus familiaris
Source: Gene Ontology annotations
Aspect: molecular function
Evidence codes: IEA electronic annotation

Genes annotated directly (1):
- PIGB (phosphatidylinositol glycan anchor biosynthesis class B): enables, IEA

GO term: dol-P-Man:Man(2)GlcN-acyl-PI alpha-1,2-mannosyltransferase activity
Catalysis of the transfer of an alpha-D-mannosyl residue from dolichol-P-mannose to Man(2)-GlcN-acyl-PI, forming an alpha-(1->2)-D-mannosyl-D-mannose linkage. This transfers the third mannose to the GPI precursor.
Identifier: GO:0120564
Synonyms: glycosylphosphatidylinositol-mannosyltransferase III activity; GPI-MT-III activity
Parent terms: is a alpha-1,2-mannosyltransferase activity; is a GPI mannosyltransferase activity
